oxidized pyrimidine nucleobase lesion DNA N-glycosylase activity
Mus musculus, Gene Ontology annotations

Catalysis of the removal oxidized pyrimidine bases by cleaving the N-C1' glycosidic bond between the oxidized pyrimidine and the deoxyribose sugar. The reaction involves formation of a covalent enzyme-pyrimidine base intermediate. Release of the enzyme and free base by a beta-elimination or a beta, gamma-elimination mechanism results in the cleavage of the DNA backbone 3' of the apyrimidinic (AP) site.

Identifier: GO:0000703
Synonyms: oxidized pyrimidine base lesion DNA N-glycosylase activity
Parent terms: is a oxidized base lesion DNA N-glycosylase activity
Aspect: molecular function
Evidence codes: IBA biological aspect of ancestor; IEA electronic annotation; ISO sequence orthology

Genes annotated directly (2):
- Nthl1 (nth (endonuclease III)-like 1 (E.coli)): enables, IBA; IEA
- Smug1 (single-strand selective monofunctional uracil DNA glycosylase): enables, ISO
